Organism: Homo sapiens
Source: Harmonizome dataset GO Biological Process Annotations 2015
Set type: biological process

Genes (25):
- AKT2 (AKT serine/threonine kinase 2)
- ANK3 (ankyrin 3)
- C2CD5 (C2 calcium dependent domain containing 5)
- CDK5 (cyclin dependent kinase 5)
- CDK5R1 (cyclin dependent kinase 5 regulatory subunit 1)
- CEMIP (cell migration inducing hyaluronidase 1)
- CHP1 (calcineurin like EF-hand protein 1)
- CIB1 (calcium and integrin binding 1)
- DMTN (dematin actin binding protein)
- FIS1 (fission, mitochondrial 1)
- GDI1 (GDP dissociation inhibitor 1)
- INPP5K (inositol polyphosphate-5-phosphatase K)
- ITGB1BP1 (integrin subunit beta 1 binding protein 1)
- KCNE1 (potassium voltage-gated channel subfamily E regulatory subunit 1)
- MFF (mitochondrial fission factor)
- MIEF1 (mitochondrial elongation factor 1)
- MIEF2 (mitochondrial elongation factor 2)
- MTCL1 (microtubule crosslinking factor 1)
- MYO1C (myosin IC)
- PDZK1 (PDZ domain containing 1)
- SLC51B (SLC51 subunit beta)
- TCAF1 (TRPM8 channel associated factor 1)
- TCAF2 (TRPM8 channel associated factor 2)
- USP17L2 (ubiquitin specific peptidase 17 like family member 2)
- VAMP7 (vesicle associated membrane protein 7)

Gene set: regulation of protein targeting to membrane
Any process that modulates the frequency, rate or extent of the process of directing proteins towards a membrane, usually using signals contained within the protein. (Gene Ontology, GO_0090313)
Link: http://amigo.geneontology.org/amigo/term/GO:0090313
